Organism: Homo sapiens
Source: Harmonizome dataset COSMIC Cell Line Gene CNV Profiles
Set type: cell line
Association: gene-cell line associations by copy number variation of gene across cell lines
Measurement: copy number variation by microarray

Low copy number (41):
- MIR876 (microRNA 876)
- MIR873 (microRNA 873)
- C9orf72 (C9orf72-SMCR8 complex subunit)
- IFNK (interferon kappa)
- EQTN (equatorin)
- MOB3B (MOB kinase activator 3B)
- REXO6P (RNA exonuclease 6, pseudogene)
- LRRC19 (leucine rich repeat containing 19)
- CAAP1 (caspase activity and apoptosis inhibitor 1)
- TEK (TEK receptor tyrosine kinase)
- PLAA (phospholipase A2 activating protein)
- IFT74 (intraflagellar transport 74)
- MIR491 (microRNA 491)
- SNORA30 (small nucleolar RNA, H/ACA box 30)
- LINGO2 (leucine rich repeat and Ig domain containing 2)
- LOC100506422
- TUSC1 (tumor suppressor candidate 1)
- FOCAD (focadhesin)
- HACD4 (3-hydroxyacyl-CoA dehydratase 4)
- IFNB1 (interferon beta 1)
- IFNW1 (interferon omega 1)
- IZUMO3 (IZUMO family member 3)
- IFNA21 (interferon alpha 21)
- IFNA4 (interferon alpha 4)
- IFNA17 (interferon alpha 17)
- IFNA16 (interferon alpha 16)
- IFNA14 (interferon alpha 14)
- IFNA7 (interferon alpha 7)
- IFNA10 (interferon alpha 10)
- IFNA22P (interferon alpha 22, pseudogene)
- HCG4B (HLA complex group 4B)
- IFNA5 (interferon alpha 5)
- ELAVL2 (ELAV like RNA binding protein 2)
- KLHL9 (kelch like family member 9)
- CES1P1 (carboxylesterase 1 pseudogene 1)
- IFNA6 (interferon alpha 6)
- IFNA13 (interferon alpha 13)
- IFNA2 (interferon alpha 2)
- IFNA8 (interferon alpha 8)
- IFNA1 (interferon alpha 1)
- IFNE (interferon epsilon)

Set: GB-1
cell line derived from central nervous system (Cancer Cell Line Encyclopedia)
